amebiasis
Homo sapiens, Alliance of Genome Resources disease annotations

A parasitic protozoa infectious disease that involves infection caused by the amoeba Entamoeba histolytica. Amebic invasion of the intestinal lining causes dysentery, colitis or diarrhea. The infection can also spread through the blood to the liver and, rarely, to the lungs, brain or other organs.

Identifier: DOID:9181
Synonyms: amebiases; amebic abscess; Ameboma; amebomas; amoebiases; amoebiasis
Parent terms: is a parasitic protozoa infectious disease
Evidence codes: IAGP association of genotype and phenotype; IEP expression pattern

Associated genes (4):
- HLA-DQB1 (major histocompatibility complex, class II, DQ beta 1): implicated, IAGP PMID:25938667
- HLA-DRB1 (major histocompatibility complex, class II, DR beta 1): implicated, IAGP PMID:25938667
- IL2 (interleukin 2): marker, IEP PMID:10862314
- TNF (tumor necrosis factor): marker, IEP PMID:10862314
